Organism: Homo sapiens
Source: Harmonizome dataset NURSA Protein Complexes
Set type: protein complex
Association: protein-protein complex associations by identification of protein in complex recovered using IP-MS
Measurement: protein complex by immuno-precipitation followed by mass spectrometry

Genes (49):
ACTG1, APOE, ATP12A, CCDC158, DCAF13, DCD, DSP, EEF1A1, EEF1G, EXOSC6, FLNA, GEN1, HIP1R, HNRNPU, HSP90AB1, HSPA1B, HSPA2, HSPA6, HSPA8, JUP, LMNA, MAP4K4, NUMA1, PABIR1, PCBP2,
PCBP3, PIK3C2A, PREPL, PRPH, PRSS55, RBBP7, RFC3, RPL11, RPS3, RUVBL1, SCAND1, SNF8, TARDBP, TBXA2R, TOP2A, TUBA3E, TUBB, TUBB2A, TUBB4B, TUBB6, VIM, VPS25, VPS36, WWC1

Gene set: BL2727 (SCAND1)
